Kinase: PDK4 (pyruvate dehydrogenase kinase 4)
Species: Homo sapiens
Database: KEA3, BioGRID 2021 library
Content: binding partners from BioGRID

Interacting proteins (7):
- NARS2 (asparaginyl-tRNA synthetase 2, mitochondrial)
- PDK1 (pyruvate dehydrogenase kinase 1)
- TRIM63 (tripartite motif containing 63)
- PDK2 (pyruvate dehydrogenase kinase 2)
- PDK3 (pyruvate dehydrogenase kinase 3)
- THRAP3 (thyroid hormone receptor associated protein 3)
- PLEKHF2 (pleckstrin homology and FYVE domain containing 2)
